Organism: Homo sapiens
Source: Harmonizome dataset DisGeNET Gene-Phenotype Associations
Set type: phenotype
Association: gene-phenotype associations curated from genetic association studies
Measurement: genetic association by data aggregation from genome-wide association and other genetic association studies

Genes (12):
- LAMA2 (laminin subunit alpha 2)
- GLRA1 (glycine receptor alpha 1)
- SPECC1L (sperm antigen with calponin homology and coiled-coil domains 1 like)
- GM2A (ganglioside GM2 activator)
- SYCE1 (synaptonemal complex central element protein 1)
- MID1 (midline 1)
- LRP12 (LDL receptor related protein 12)
- MATR3 (matrin 3)
- HEXA (hexosaminidase subunit alpha)
- ADNP (activity dependent neuroprotector homeobox)
- GPHN (gephyrin)
- ATXN8 (ataxin 8)

Set: Aspiration, Ctcae
Link: https://www.disgenet.org/browser/0/1/0/C1963221
